Organism: Gallus gallus
Source: Gene Ontology annotations
Aspect: cellular component
Evidence codes: IBA biological aspect of ancestor; IEA electronic annotation

Genes annotated directly (2):
- HAUS2 (HAUS augmin like complex subunit 2): is active in, IBA
- HAUS6 (HAUS augmin like complex subunit 6): is active in, IBA | located in, IEA

Genes annotated directly: located in, IEA (8):
CLTC, EML3, HAUS1, HAUS3, HAUS8, HNRNPU, MAP1S, MAPRE1

GO term: mitotic spindle microtubule
Any microtubule that is part of a mitotic spindle; anchored at one spindle pole.
Identifier: GO:1990498
Parent terms: is a spindle microtubule; part of mitotic spindle
